Set: triple-A syndrome
Species: Homo sapiens
Database: Enrichr library Jensen DISEASES
Set type: genes associated with a disease
Resource: http://diseases.jensenlab.org/

Genes (17):
AAAS, APTX, GMPPB, IPO11, IPO7, LIG1, MC2R, NDC1, NNT, PGRMC2, POMC, SCARA3, SMARCC2, SMARCD1, SMARCD2, TRAPPC11, UBE2E3
